GO term: regulation of cardiac muscle contraction by regulation of the release of sequestered calcium ion
Species: Mus musculus
Database: Gene Ontology annotations
Description: Any process that modulates the frequency, rate or extent of cardiac muscle contraction via the regulation of the release of sequestered calcium ion by sarcoplasmic reticulum into cytosol. The sarcoplasmic reticulum is the endoplasmic reticulum of striated muscle, specialised for the sequestration of calcium ions that are released upon receipt of a signal relayed by the T tubules from the neuromuscular junction.
Identifier: GO:0010881
Parent terms: is a regulation of release of sequestered calcium ion into cytosol by sarcoplasmic reticulum; is a regulation of cardiac muscle contraction by calcium ion signaling
Aspect: biological process
Evidence codes: IBA biological aspect of ancestor; IC inferred by curator; IDA direct assay; IEA electronic annotation; IGI genetic interaction; IMP mutant phenotype; ISO sequence orthology; ISS sequence or structural similarity

Genes annotated directly (11):
- Tmem38b (transmembrane protein 38B): acts upstream of or within, IGI with Tmem38a PMID:17611541
- Pln (phospholamban): acts upstream of or within, IMP (occurs in heart) PMID:8831698
- Dmd (dystrophin, muscular dystrophy): involved in, IMP PMID:20080623
- Slc8a1 (solute carrier family 8 (sodium/calcium exchanger), member 1): involved in, ISO
- Fkbp1b (FK506 binding protein 1b): involved in, IMP PMID:12837242; IBA; IEA; ISO
- Cacna1c (calcium channel, voltage-dependent, L type, alpha 1C subunit): involved in, ISS
- Tmem38a (transmembrane protein 38A): acts upstream of or within, IGI with Tmem38b PMID:17611541
- Casq2 (calsequestrin 2): acts upstream of or within, IDA (occurs in heart ventricle) PMID:9525981 | involved in, IMP PMID:16932808; IBA; ISO; IEA
- Ank2 (ankyrin 2, brain): involved in, IC PMID:12571597; IMP (occurs in cardiac muscle cell) PMID:17178715; IMP PMID:21859974; ISO
- Ryr2 (ryanodine receptor 2, cardiac): involved in, IGI with Fkbp1b PMID:12837242; IMP PMID:12837242; IEA; ISO
- Fkbp1a (FK506 binding protein 1a): involved in, IMP PMID:9461216; IBA

Genes annotated directly: involved in, IEA; ISO (5):
- Calm1 (calmodulin 1)
- Calm2 (calmodulin 2)
- Calm3 (calmodulin 3)
- Gstm7 (glutathione S-transferase, mu 7)
- Gsto1 (glutathione S-transferase omega 1)

Complexes and other annotated entities (1):
- Ryanodine 2 complex: involved in, IMP PMID:12837242
